Organism: Aspergillus nidulans FGSC A4
Source: Gene Ontology annotations
Aspect: biological process
Evidence codes: IBA biological aspect of ancestor

Genes annotated directly (1):
- ANIA_00210 (apyrase): involved in, IBA

GO term: UDP catabolic process
The chemical reactions and pathways resulting in the breakdown of UDP, uridine (5'-)diphosphate.
Identifier: GO:0006256
Synonyms: UDP breakdown; UDP catabolism; UDP degradation
Parent terms: is a pyrimidine ribonucleoside diphosphate catabolic process; is a pyrimidine ribonucleotide catabolic process; is a UDP metabolic process
